CGP61594
Homo sapiens, Probes & Drugs

Targets (5):
- GRIN1 (glutamate ionotropic receptor NMDA type subunit 1): antagonist
- GRIN2A (glutamate ionotropic receptor NMDA type subunit 2A): antagonist
- GRIN2B (glutamate ionotropic receptor NMDA type subunit 2B): antagonist
- GRIN2C (glutamate ionotropic receptor NMDA type subunit 2C): antagonist
- GRIN2D (glutamate ionotropic receptor NMDA type subunit 2D): antagonist
